Organism: Escherichia coli K-12
Source: Gene Ontology annotations
Aspect: molecular function
Evidence codes: IBA biological aspect of ancestor; IEA electronic annotation; ISS sequence or structural similarity

Genes annotated directly (1):
- argG: enables, IEA; IBA; ISS PMID:2123815

GO term: argininosuccinate synthase activity
Catalysis of the reaction: ATP + L-citrulline + L-aspartate = AMP + diphosphate + (N(omega)-L-arginino)succinate.
Identifier: GO:0004055
Parent terms: is a ligase activity, forming carbon-nitrogen bonds
